# A2058 SKIN

Organism: Homo sapiens
Source: Enrichr library Cancer Cell Line Encyclopedia
Set type: genes highly expressed in a cancer cell line relative to other lines
Resource: https://portals.broadinstitute.org/ccle/home

Genes (80):
- SDC3 (syndecan 3)
- ROPN1 (rhophilin associated tail protein 1)
- TYR (tyrosinase)
- TRIM62 (tripartite motif containing 62)
- ANKFN1 (ankyrin repeat and fibronectin type III domain containing 1)
- CREM (cAMP responsive element modulator)
- ABCF1 (ATP binding cassette subfamily F member 1)
- MMP8 (matrix metallopeptidase 8)
- ARHGEF11 (Rho guanine nucleotide exchange factor 11)
- NR2E1 (nuclear receptor subfamily 2 group E member 1)
- S100A1 (S100 calcium binding protein A1)
- LOC340037
- CNP (2',3'-cyclic nucleotide 3' phosphodiesterase)
- SNCA (synuclein alpha)
- OLIG1 (oligodendrocyte transcription factor 1)
- CDK2 (cyclin dependent kinase 2)
- TRIM51 (tripartite motif-containing 51)
- TNFRSF19 (TNF receptor superfamily member 19)
- YWHAE (tyrosine 3-monooxygenase/tryptophan 5-monooxygenase activation protein epsilon)
- LINC00326 (long independently transcribed non-coding RNA 326)
- SUFU (SUFU negative regulator of hedgehog signaling)
- IRF2BP1 (interferon regulatory factor 2 binding protein 1)
- LINC00327 (long independently transcribed non-coding RNA 327)
- SLC18A1 (solute carrier family 18 member A1)
- MGC16025
- WFDC1 (WAP four-disulfide core domain 1)
- PDE8B (phosphodiesterase 8B)
- ZC3HAV1L (ZC3HAV1 like)
- EYA1 (EYA transcriptional coactivator and phosphatase 1)
- SEMA6B (semaphorin 6B)
- TOR1AIP2 (torsin 1A interacting protein 2)
- AGPAT1 (1-acylglycerol-3-phosphate O-acyltransferase 1)
- H1-9P (H1.9 linker histone, pseudogene)
- MOXD1 (monooxygenase DBH like 1)
- SLITRK2 (SLIT and NTRK like family member 2)
- HOXA3 (homeobox A3)
- SCARA5 (scavenger receptor class A member 5)
- MPZ (myelin protein zero)
- IQGAP3 (IQ motif containing GTPase activating protein 3)
- TTYH1 (tweety family member 1)
- RHOJ (ras homolog family member J)
- CDKN1C (cyclin dependent kinase inhibitor 1C)
- SOX10 (SRY-box transcription factor 10)
- SMIM11 (small integral membrane protein 11)
- PDE3A (phosphodiesterase 3A)
- ZNF333 (zinc finger protein 333)
- DCT (dopachrome tautomerase)
- SOX8 (SRY-box transcription factor 8)
- PIEZO2 (piezo type mechanosensitive ion channel component 2)
- BAIAP2L2 (BAR/IMD domain containing adaptor protein 2 like 2)
- CDH19 (cadherin 19)
- INPP5F (inositol polyphosphate-5-phosphatase F)
- WDR46 (WD repeat domain 46)
- PDE7B (phosphodiesterase 7B)
- CD96 (CD96 molecule)
- PLP1 (proteolipid protein 1)
- EWSAT1 (Ewing sarcoma associated transcript 1)
- LSAMP (limbic system associated membrane protein)
- EPHA3 (EPH receptor A3)
- S100B (S100 calcium binding protein B)
- FAM124A (family with sequence similarity 124 member A)
- CHST6 (carbohydrate sulfotransferase 6)
- LINC02915 (long independently transcribed non-coding RNA 2915)
- SEMA3B (semaphorin 3B)
- RNF175 (ring finger protein 175)
- THBS2 (thrombospondin 2)
- MRGPRX3 (MAS related GPR family member X3)
- EDNRB (endothelin receptor type B)
- CTLA4 (cytotoxic T-lymphocyte associated protein 4)
- PBX2 (PBX homeobox 2)
- RASIP1 (Ras interacting protein 1)
- EN2 (engrailed homeobox 2)
- TGFA (transforming growth factor alpha)
- BIN3-IT1 (BIN3 intronic transcript 1)
- FGFRL1 (fibroblast growth factor receptor like 1)
- CSPG4 (chondroitin sulfate proteoglycan 4)
- ART3 (ADP-ribosyltransferase 3 (inactive))
- DAAM2 (dishevelled associated activator of morphogenesis 2)
- PASD1 (PAS domain containing repressor 1)
- LOC100131434
